Gene set: kininogen
Species: Homo sapiens
Database: Harmonizome dataset GeneRIF Biological Term Annotations
Set type: biological term
Association: gene-biological term associations from literature-supported statements describing functions of genes
Measurement: association by literature curation

Genes (24):
ACTN4, BDKRB2, C1QBP, CTSG, CTSL, EIF4A2, ELANE, F12, F3, FTH1, GP1BA, IL1B, ITGB2, KLK1, KLKB1, KNG1, MMP2, NR1H4, PLAUR, PRTN3, TFPI2, TNF, UMOD, VTN
